CIAPIN1 (Homo sapiens): relations recorded in curated interaction databases

CIAPIN1 interacts with AARS1 (BioGRID) [PMID 26344197]; AHCY (IntAct) [PMID 28877994]; AIMP1 (BioGRID) [PMID 26344197]; AIMP2 (BioGRID) [PMID 26344197, 35831314]; ALDH9A1 (BioGRID) [PMID 22863883]; AP1B1 (BioGRID) [PMID 35831314]; ATP6V1A (BioGRID) [PMID 26344197]; ATP6V1B2 (BioGRID) [PMID 26344197]; ATP6V1D (BioGRID) [PMID 26344197]; BBOX1 (IntAct/BioGRID) [PMID 28514442, 33961781]; BICD2 (BioGRID) [PMID 28718761]; BOLA1 (IntAct/BioGRID) [PMID 26186194, 28514442, 33961781]; BOLA2 (IntAct) [PMID 27519415]; BOLA2B (IntAct) [PMID 27519415]; BRD4 (BioGRID) [PMID 32416067]; CACNB3 (IntAct/BioGRID) [PMID 26186194, 28514442, 32296183, 33961781]; CAPZA1 (BioGRID) [PMID 22863883]; CCNF (BioGRID) [PMID 36114006]; CDH1 (BioGRID) [PMID 25468996]; CDKN2A (IntAct) [PMID 34591642]; CEBPZ (HPRD) [PMID 16189514]; CFTR (IntAct) [PMID 36012204]; CHCHD4 (BioGRID) [PMID 21700214]; CNN1 (BioGRID) [PMID 33961781]; CTTN (IntAct) [PMID 28877994].
CIAPIN1 interacts with CUL2 (BioGRID) [PMID 26344197]; CUL3 (BioGRID) [PMID 35563538]; CYLD (BioGRID) [PMID 31762063]; DARS1 (BioGRID) [PMID 26344197]; DCTPP1 (BioGRID) [PMID 22939629]; DPYSL2 (BioGRID) [PMID 35831314]; EEF1E1 (BioGRID) [PMID 26344197]; EGLN3 (IntAct/BioGRID) [PMID 26972000]; ENY2 (BioGRID) [PMID 22939629]; EPRS1 (BioGRID) [PMID 26344197]; EWSR1 (BioGRID) [PMID 24999758]; G6PD (BioGRID) [PMID 35831314]; GARS1 (BioGRID) [PMID 26344197, 35831314]; GDA (BioGRID) [PMID 26344197]; GLRX3 (IntAct/DIP/BioGRID) [PMID 16189514, 21516116, 25416956, 26186194, 26302480, 27519415 and 5 more]; HNF4A (BIND) [PMID 14988562]; HSPA8 (BioGRID) [PMID 32687490]; HSPB8 (BioGRID) [PMID 22939629]; IARS1 (BioGRID) [PMID 26344197]; IKBKG (BioGRID) [PMID 22939629]; IPO13 (BioGRID) [PMID 35271311]; KARS1 (BioGRID) [PMID 26344197]; LARS1 (BioGRID) [PMID 26344197]; MARS1 (BioGRID) [PMID 26344197]; MAT2B (BioGRID) [PMID 35831314].
CIAPIN1 interacts with MEOX2 (IntAct/BioGRID) [PMID 25416956]; MSH2 (BioGRID) [PMID 26344197]; NAA40 (BioGRID) [PMID 33916271]; NAPA (IntAct) [PMID 28877994]; NAPG (IntAct) [PMID 28877994]; NDOR1 (IntAct/BioGRID) [PMID 25416956, 26186194, 27519415, 28514442, 31515488, 32296183 and 1 more]; NIN (BioGRID) [PMID 28718761]; NMD3 (BioGRID) [PMID 26344197]; NUBP1 (BioGRID) [PMID 33961781]; NUBP2 (BioGRID) [PMID 33961781]; OSGEP (IntAct/BioGRID) [PMID 21900206]; PHGDH (IntAct) [PMID 28877994]; PLEKHA7 (IntAct) [PMID 28877994]; PPP1R2 (BioGRID) [PMID 22939629]; RAB5B (BioGRID) [PMID 22939629]; RANBP1 (BioGRID) [PMID 26344197]; RB1CC1 (BioGRID) [PMID 34226595]; RBM8A (BioGRID) [PMID 22939629]; RGS20 (IntAct/BioGRID) [PMID 28514442, 33961781]; RNF20 (BioGRID) [PMID 26344197]; RNF40 (BioGRID) [PMID 26344197]; RPN1 (IntAct) [PMID 28877994]; RPRD1B (IntAct) [PMID 28877994]; RPSA (IntAct) [PMID 28877994]; RRBP1 (IntAct) [PMID 28877994].
CIAPIN1 interacts with RSPRY1 (IntAct) [PMID 28877994]; SAFB (IntAct) [PMID 28877994]; SDC4 (IntAct) [PMID 28877994]; SEC13 (IntAct) [PMID 28877994]; SEC23A (IntAct) [PMID 28877994]; SEC23B (IntAct) [PMID 28877994]; SEC24C (IntAct) [PMID 28877994]; SEH1L (IntAct) [PMID 28877994]; SEMA7A (IntAct) [PMID 28877994]; SEPHS1 (IntAct) [PMID 28877994]; SEPTIN2 (IntAct) [PMID 28877994]; SEPTIN7 (IntAct) [PMID 28877994]; SERPINH1 (IntAct) [PMID 28877994]; SET (IntAct) [PMID 28877994]; SETD1A (IntAct) [PMID 28877994]; SF1 (IntAct) [PMID 28877994]; SFPQ (IntAct) [PMID 28877994]; SGF29 (IntAct) [PMID 28877994]; SGTA (IntAct) [PMID 28877994]; SH3GL1 (IntAct) [PMID 28877994]; SH3KBP1 (IntAct) [PMID 28877994]; SHKBP1 (IntAct) [PMID 28877994]; SIPA1L3 (IntAct) [PMID 28877994]; SLBP (IntAct) [PMID 28877994]; SLC7A6 (BioGRID) [PMID 35271311].
CIAPIN1 interacts with SMN1 (IntAct) [PMID 28877994]; SMN2 (IntAct) [PMID 28877994]; SMTN (IntAct) [PMID 28877994]; SNRNP70 (IntAct) [PMID 28877994]; SNW1 (IntAct) [PMID 28877994]; SNX9 (IntAct) [PMID 28877994]; SORBS1 (IntAct) [PMID 28877994]; SORBS2 (IntAct) [PMID 28877994]; SPINT1 (IntAct) [PMID 28877994]; SPTAN1 (IntAct) [PMID 28877994]; SPTBN1 (IntAct) [PMID 28877994]; SQSTM1 (IntAct) [PMID 28877994]; SRC (IntAct) [PMID 28877994]; SRRM2 (IntAct) [PMID 28877994]; SRRT (IntAct) [PMID 28877994]; SSR1 (IntAct) [PMID 28877994]; STAT1 (BioGRID) [PMID 26344197]; STAU1 (BioGRID) [PMID 36232890]; STOML2 (IntAct) [PMID 28877994]; STON2 (IntAct) [PMID 28877994]; SWSAP1 (IntAct) [PMID 31665741]; TCAF1 (BioGRID) [PMID 33961781]; TENT5C (BioGRID) [PMID 32963011]; TGOLN2 (BioGRID) [PMID 35696571]; TIPARP (BioGRID) [PMID 35439318].
CIAPIN1 interacts with TRIM67 (BioGRID) [PMID 36215168]; TTC5 (BioGRID) [PMID 35831314]; TWF1 (BioGRID) [PMID 26344197]; UBA1 (BioGRID) [PMID 26344197, 35831314]; UCHL5 (BioGRID) [PMID 26344197]; XPNPEP1 (BioGRID) [PMID 26344197]; YAP1 (BioGRID) [PMID 25796446]; YJU2 (BioGRID) [PMID 35831314]; ZNRD2 (BioGRID) [PMID 22939629]; ZRANB1 (BioGRID) [PMID 35944360].